# LIF

Organism: Homo sapiens
Source: miEAA, NPInter mature

microRNAs (13):
hsa-miR-3121-3p, hsa-miR-144-3p, hsa-miR-3163, hsa-miR-181a-2-3p, hsa-miR-125b-1-3p, hsa-miR-1291, hsa-miR-125a-3p, hsa-miR-4319, hsa-miR-29b-2-5p, hsa-miR-3157-5p, hsa-miR-29a-3p, hsa-miR-29c-3p, hsa-miR-670-3p
